Organism: Gallus gallus
Source: miEAA, miRBase Seed family mature

microRNAs (1):
- gga-miR-1778

microRNA set: AGGGAAG
